Organism: Homo sapiens
Source: miEAA, miRTarBase mature

microRNAs (3):
- hsa-miR-124-3p
- hsa-miR-30c-5p
- hsa-miR-335-5p

microRNA set: SDF2L1
